# normal protein phosphorylation during cellular response to hydroxyurea

Organism: Schizosaccharomyces pombe
Source: PomBase single-locus phenotype annotations

A cellular process phenotype observed in the vegetative growth phase of the life cycle in which the phosphorylation of one or more specific proteins is normal (i.e. indistinguishable from wild type) during a cellular response to hydroxyurea.

Genes whose perturbation gives this phenotype (23):
- cdc20 (DNA polymerase epsilon catalytic subunit Cdc20): cdc20-M10 (unknown, Not assayed or wild type, Western blot assay) PMID:21099360
- cds1 (replication checkpoint kinase cds1): cds1delta (deletion, Western blot assay) PMID:21561865; cds1delta (deletion, Western blot assay) PMID:17189249; cds1delta (deletion, Western blot assay) PMID:21099360; 1 more
- chk1 (protein kinase Chk1): chk1delta (deletion, Western blot assay) PMID:16618806; chk1delta (deletion, Western blot assay) PMID:21561865; chk1delta (deletion, Western blot assay) PMID:11027263; 1 more
- crb2 (DNA repair protein): crb2delta (deletion, Western blot assay) PMID:21561865; crb2delta (deletion, Western blot assay) PMID:12196391
- dna2 (DNA replication endonuclease-helicase Dna2): dna2-L1097S (amino_acid_mutation, Not assayed or wild type, Western blot assay) PMID:22682245
- gad8 (serine/threonine protein kinase (AGC family) Gad8): gad8delta (deletion, Western blot assay) PMID:26912660
- hus1 (checkpoint clamp complex protein Hus1): hus1delta (deletion, Western blot assay) PMID:21561865; hus1delta (deletion, Western blot assay) PMID:12196391
- lem2 (LEM domain nuclear inner membrane protein Heh1/Lem2): lem2delta (deletion, Western blot assay) PMID:26746798
- mcm2 (MCM DNA helicase complex subunit Mcm2): cdc19-P1 (amino_acid_mutation, Not assayed or wild type, Western blot assay) PMID:21099360
- mcm4 (MCM DNA helicase complex subunit Mcm4): cdc21-M68 (unknown, Not assayed or wild type, Western blot assay) PMID:18180284
- mrc1 (claspin): mrc1delta (deletion, Western blot assay) PMID:26746798; mrc1-TQ (amino_acid_mutation, Not assayed or wild type, Western blot assay) PMID:21561865; mrc1-SQ (amino_acid_mutation, Not assayed or wild type, Western blot assay) PMID:21561865; 3 more
- mst1 (histone acetyltransferase, KAT5 family Mst1): mst1-L344S (amino_acid_mutation, Not assayed or wild type, Western blot assay) PMID:33723569
- rad1 (checkpoint clamp complex protein Rad1): rad1delta (deletion, Western blot assay) PMID:21561865
- rad17 (RFC-like checkpoint protein Rad17): rad17delta (deletion, Western blot assay) PMID:21561865; rad17delta (deletion, Western blot assay) PMID:12196391
- rad26 (ATR checkpoint kinase regulatory subunit Rad26): rad26-K206A (amino_acid_mutation, Not assayed or wild type, Western blot assay) PMID:41729970; rad26-K203A (amino_acid_mutation, Not assayed or wild type, Western blot assay) PMID:41729970; rad26-K204A (amino_acid_mutation, Not assayed or wild type, Western blot assay) PMID:41729970; 1 more
- rad3 (ATR checkpoint kinase Rad3): rad3delta (deletion, Western blot assay) PMID:14585996; rad3delta (deletion, Western blot assay) PMID:12196391
- rad9 (checkpoint clamp complex protein Rad9): rad9-T82A,T159A,T225A,T412A,S423A (amino_acid_mutation, Not assayed or wild type, Western blot assay) PMID:15155581; rad9delta (deletion, Western blot assay) PMID:21561865; rad9delta (deletion, Western blot assay) PMID:12196391; 7 more
- set2 (histone lysine H3-K36 methyltransferase Set2): set2delta (deletion, Western blot assay) PMID:28903048
- ssb1 (DNA replication factor A subunit Ssb1): ssb1-R339H (amino_acid_mutation, Not assayed or wild type, Western blot assay) PMID:37200372; rad11-D223Y (amino_acid_mutation, Not assayed or wild type, Western blot assay) PMID:37200372
- ssb3 (DNA replication factor A subunit Ssb3): ssb3delta (deletion, Western blot assay) PMID:37200372
- swi1 (replication fork protection complex subunit Swi1): swi1delta (deletion, Western blot assay) PMID:21099360
- tel1 (ATM checkpoint kinase): tel1delta (deletion, Western blot assay) PMID:21561865; tel1delta (deletion, Western blot assay) PMID:14585996; tel1delta (deletion, Western blot assay) PMID:12196391
- tor1 (TORC2 serine/threonine protein kinase Tor1): tor1delta (deletion, Western blot assay) PMID:26912660

Further genes annotated to more specific terms (1):
cdc13

Identifier: FYPO:0002099
Synonyms: normal protein phosphorylation during cellular response to HU; normal protein phosphorylation during cellular response to hydroxyurea during vegetative growth
Parent terms: is a normal protein phosphorylation during vegetative growth
Child terms with annotated genes: normal protein phosphorylation during mitotic S phase during cellular response to hydroxyurea (1)
